Organism: Rattus norvegicus
Source: Rat Genome Database disease ontology annotations
Evidence codes: ISO sequence orthology; ISS sequence or structural similarity

Genes annotated directly (11):
- Abcc8 (ATP binding cassette subfamily C member 8): ISO from ClinVar PMID:10204114; ISO from ClinVar PMID:16613899
- Gck (glucokinase): ISO from CTD; ISO from ClinVar PMID:10426385; ISO from ClinVar PMID:11508276
- Glis3 (GLIS family zinc finger 3): ISO from ClinVar PMID:25741868
- Ins2 (insulin 2): ISO from ClinVar PMID:20133622; ISS from MouseDO
- Kcnj11 (potassium inwardly-rectifying channel, subfamily J, member 11): ISO from ClinVar PMID:10049691; ISO from ClinVar PMID:11318841; ISO PMID:15115830; 2 more
- Kmt2d (lysine methyltransferase 2D): ISO from ClinVar PMID:25741868
- Lig1 (DNA ligase 1): ISO from ClinVar PMID:25741868
- Ptf1a (pancreas associated transcription factor 1a): ISO from ClinVar PMID:25741868
- Slc19a2 (solute carrier family 19 member 2): ISO from ClinVar PMID:10874303
- Slc29a3 (solute carrier family 29 member 3): ISO from ClinVar PMID:25741868
- Tcf4 (transcription factor 4): ISO from ClinVar PMID:25741868

Disease: permanent neonatal diabetes mellitus
A neonatal diabetes that has material basis in homozygous mutation in the glucokinase gene (GCK), heterozygous mutation in the KCNJ11 and INS genes, or by heterozygous or homozygous mutation in the ABCC8 gene.
Identifier: DOID:0060639
Synonyms: PDMI; permanent diabetes mellitus, of infancy; permanent neonatal diabetes mellitus (PNDM); PNDM
Parent terms: is a autosomal dominant disease; is a autosomal recessive disease; is a neonatal diabetes mellitus
Child terms with annotated genes: Permanent Neonatal Diabetes Mellitus 1 (3); Permanent Neonatal Diabetes Mellitus 3 (1); Permanent Neonatal Diabetes Mellitus 4 (1); Permanent Neonatal Diabetes Mellitus, with Cerebellar Agenesis (1); Permanent Neonatal Diabetes Mellitus 2 (1)
